ectoderm development
Homo sapiens, miEAA, miRPathDB GO Biological process mature

microRNAs (6):
hsa-miR-6755-5p hsa-miR-200a-3p hsa-miR-34c-3p hsa-miR-142-3p hsa-miR-34a-3p hsa-miR-1471
